microRNA: gga-miR-1657
Species: Gallus gallus
Database: miRDB v6.0
Method: targets predicted by MirTarget, scored from 50 to 100; a score above 80 is most likely real

Predicted targets, score 80 to 90 (46):
ADAMTS6, AJAP1, ATL2, C4ORF19, CACNA1B, CCDC85A, CELF4, CHRDL2, ETV1, FAN1, FAXC, GABRD, GLIPR2, HAS2, HMBOX1, HTR1E, INSYN2B, IQGAP1, KCNH5, KCNK7, KIF3B, KPNA1, LHX9, LOC427400, LRP6,
MAOB, MAP2K4, MSMO1, NOL4, NPY5R, NR4A3, PI15, RAB21, RASA3, SFT2D2, SHROOM4, SLC1A1, SMC5, SPRY1, THEMIS, TRIM67, TRMT13, UBE2E1, UBE4B, WWC3, YWHAB

Predicted targets, score 90 to 100 (15):
- CAPN6 (calpain 6)
- CRISPLD1 (cysteine rich secretory protein LCCL domain containing 1)
- DAP (death associated protein)
- DGKH (diacylglycerol kinase eta)
- HHIP (hedgehog interacting protein)
- INPP4B (inositol polyphosphate-4-phosphatase type II B)
- LRP2 (LDL receptor related protein 2)
- PDE10A (phosphodiesterase 10A)
- PGD (phosphogluconate dehydrogenase)
- PITRM1 (pitrilysin metallopeptidase 1)
- RNF111 (ring finger protein 111)
- SPPL3 (signal peptide peptidase like 3)
- SSBP2 (single stranded DNA binding protein 2)
- USP47 (ubiquitin specific peptidase 47)
- XRCC4 (X-ray repair cross complementing 4)

Transcript models since retired from RefSeq, score 80 or more (29):
XM_004935188 XM_004939409 XM_004942764 XM_004947452 XM_015276127 XM_015277309 XM_015277310 XM_015278746 XM_015282619 XM_015283569 XM_015283570 XM_015283571 XM_015284708 XM_015284709 XM_015285120 XM_015285126 XM_015285288 XM_015285289 XM_015285552 XM_015287902 XM_015288155 XM_015292523 XM_015292524 XM_015293909 XM_015295658
XM_015297071 XM_015297107 XM_015298173 XM_015298174
